Organism: Homo sapiens
Source: GenCC gene-disease validity submissions

Genes (1):
- GLI2 (GLI family zinc finger 2): moderate (autosomal dominant, Ambry Genetics); limited (autosomal dominant, Ambry Genetics); definitive (autosomal dominant, Illumina) PMID:9006072 PMID:10049354; strong (autosomal dominant, Labcorp Genetics (formerly Invitae)) PMID:6726521 PMID:9006072; 2 more

Disease: postaxial polydactyly-anterior pituitary anomalies-facial dysmorphism syndrome
Identifier: MONDO:0014369
